# succinate-semialdehyde dehydrogenase (NAD+) activity

Organism: Caenorhabditis elegans
Source: Gene Ontology annotations
Aspect: molecular function
Evidence codes: IBA biological aspect of ancestor; IEA electronic annotation

Catalysis of the reaction: succinate semialdehyde + NAD+ + H2O = succinate + NADH + H+.

Genes annotated directly (1):
- alh-7 (Succinate-semialdehyde dehydrogenase, mitochondrial): enables, IEA; IBA

Identifier: GO:0004777
Parent terms: is a aldehyde dehydrogenase (NAD+) activity; is a succinate-semialdehyde dehydrogenase [NAD(P)+] activity
